Organism: Homo sapiens
Source: Enrichr library BioPlex 2017
Set type: proteins that physically interact with the named protein or belong to its complex
Resource: http://bioplex.hms.harvard.edu/

Genes (14):
GTF3C2, CLK2, CCDC59, E4F1, BHLHA15, CLEC3A, FEZ1, JPH4, CLK3, NOL9, TNFRSF13B, RBFA, NEUROG3, APOBEC3D

Set: ZNF638
